Organism: Homo sapiens
Source: miEAA, GO Annotations indirect mature

microRNAs (177):
hsa-miR-524-5p, hsa-miR-378a-3p, hsa-miR-4753-3p, hsa-miR-5691, hsa-miR-548t-3p, hsa-miR-378b, hsa-miR-592, hsa-miR-1306-5p, hsa-miR-378e, hsa-miR-5196-3p, hsa-miR-3121-3p, hsa-miR-6884-3p, hsa-miR-3065-5p, hsa-miR-548bb-5p, hsa-miR-6514-3p, hsa-miR-3661, hsa-miR-548j-5p, hsa-miR-8058, hsa-miR-548ac, hsa-miR-548a-5p, hsa-miR-4724-5p, hsa-miR-27a-5p, hsa-miR-138-5p, hsa-miR-3911, hsa-miR-548h-5p,
hsa-miR-361-3p, hsa-miR-142-5p, hsa-miR-140-5p, hsa-miR-4455, hsa-miR-378c, hsa-miR-153-5p, hsa-miR-4763-3p, hsa-miR-1231, hsa-miR-548ap-3p, hsa-miR-548d-5p, hsa-miR-422a, hsa-miR-548aa, hsa-miR-31-3p, hsa-miR-3973, hsa-miR-6124, hsa-miR-200a-3p, hsa-miR-19b-3p, hsa-miR-10b-5p, hsa-miR-338-5p, hsa-miR-5685, hsa-miR-548aq-5p, hsa-miR-6873-3p, hsa-miR-362-3p, hsa-miR-141-3p, hsa-miR-559,
hsa-miR-548ar-5p, hsa-miR-378f, hsa-miR-378h, hsa-miR-136-5p, hsa-miR-6768-5p, hsa-miR-515-5p, hsa-miR-6826-3p, hsa-miR-514b-3p, hsa-miR-4453, hsa-miR-6860, hsa-miR-130a-3p, hsa-miR-4538, hsa-miR-6817-3p, hsa-miR-2276-3p, hsa-miR-7150, hsa-miR-5009-5p, hsa-miR-6833-3p, hsa-miR-6805-3p, hsa-miR-378d, hsa-miR-19a-3p, hsa-miR-484, hsa-miR-221-3p, hsa-miR-3120-5p, hsa-miR-4691-5p, hsa-miR-1323,
hsa-miR-510-3p, hsa-miR-130b-5p, hsa-miR-4726-3p, hsa-miR-223-5p, hsa-let-7b-5p, hsa-miR-329-3p, hsa-miR-6867-5p, hsa-miR-548am-5p, hsa-miR-519e-5p, hsa-miR-105-5p, hsa-miR-3194-3p, hsa-miR-137-3p, hsa-miR-548ab, hsa-miR-1915-3p, hsa-miR-514a-3p, hsa-miR-506-3p, hsa-miR-574-5p, hsa-miR-548o-5p, hsa-miR-3690, hsa-miR-495-3p, hsa-miR-6792-3p, hsa-miR-548ap-5p, hsa-miR-548au-5p, hsa-miR-3187-5p, hsa-miR-148a-3p,
hsa-miR-8485, hsa-miR-101-5p, hsa-miR-619-3p, hsa-miR-548ae-5p, hsa-miR-548o-3p, hsa-miR-3714, hsa-miR-4728-3p, hsa-miR-375-3p, hsa-miR-124-3p, hsa-miR-6890-3p, hsa-miR-1207-5p, hsa-miR-1304-3p, hsa-miR-2909, hsa-miR-101-3p, hsa-miR-6809-3p, hsa-miR-148b-3p, hsa-miR-1247-5p, hsa-miR-548y, hsa-miR-378i, hsa-miR-7110-3p, hsa-miR-21-5p, hsa-miR-4768-5p, hsa-miR-8075, hsa-miR-548h-3p, hsa-miR-203a-5p,
hsa-miR-23a-5p, hsa-miR-206, hsa-miR-548c-5p, hsa-let-7d-5p, hsa-miR-5688, hsa-miR-4793-5p, hsa-miR-612, hsa-miR-548bb-3p, hsa-miR-378g, hsa-miR-675-3p, hsa-miR-6081, hsa-miR-4524b-3p, hsa-miR-193b-3p, hsa-miR-7847-3p, hsa-miR-5189-5p, hsa-miR-6752-5p, hsa-miR-548as-5p, hsa-miR-548w, hsa-miR-218-5p, hsa-miR-3910, hsa-miR-4736, hsa-miR-145-5p, hsa-miR-4690-3p, hsa-miR-6832-3p, hsa-miR-335-5p,
hsa-miR-29b-3p, hsa-miR-548d-3p, hsa-miR-4789-5p, hsa-miR-1285-3p, hsa-miR-548i, hsa-miR-548z, hsa-miR-199a-5p, hsa-miR-548b-5p, hsa-miR-6840-3p, hsa-miR-548ad-5p, hsa-miR-873-5p, hsa-miR-4446-5p, hsa-miR-193a-3p, hsa-miR-23b-5p, hsa-miR-1206, hsa-miR-214-5p, hsa-miR-3679-3p, hsa-miR-382-5p, hsa-miR-4539, hsa-miR-631, hsa-miR-203b-3p, hsa-miR-6764-5p, hsa-miR-548ay-5p, hsa-miR-548ak, hsa-miR-4486,
hsa-miR-6811-3p, hsa-miR-1-3p

microRNA set: hair follicle development (GO:0001942)
